Gene set: GOBP_REGULATION_OF_DEFENSE_RESPONSE_TO_FUNGUS
Species: Homo sapiens
Database: MSigDB 2026.2.Hs, GO biological process
Description: regulation of defense response to fungus
Exact source: GO:1900150

Members (5):
- FAM3A (FAM3 metabolism regulating signaling molecule A)
- PLA2G5 (phospholipase A2 group V)
- SPI1 (Spi-1 proto-oncogene)
- TRIM62 (tripartite motif containing 62)
- USP15 (ubiquitin specific peptidase 15)
